# Lung-basal Cell

Organism: Homo sapiens
Source: Enrichr library Tabula Sapiens
Set type: marker genes of a cell type
Resource: https://tabula-sapiens-portal.ds.czbiohub.org/

Genes (100):
RPS16, CD9, NACA, KRT19, MT-ATP6, SERPINB3, RPL28, GSTP1, RPS4X, RPS25, RPSA, TPT1, TMSB4X, RPS18, RPL11, FAU, RPS20, WFDC2, MT-ND2, RPL30, RPL13A, MT-ND1, RPL37, MT-ND4, RPS6,
ACTG1, RPS21, RPS9, RPS24, RPL7, RPS11, RPS23, RPL14, MT-CO3, RPS26, RPL10A, RPS15A, RPL15, RPLP0, RACK1, EEF1A1, RPLP2, RPS7, EIF1, RPL37A, SLPI, RPL8, RPL23A, RPL9, RPL18,
FTH1, PTMA, RPS27A, S100A11, RPS8, MT-ND5, RPL41, B2M, MT-CO1, RPS29, RPL21, SCGB1A1, TXNIP, RPS28, RPS14, RPS3A, GAPDH, ITM2B, RPL32, RPL29, RPL27A, S100A6, RPL5, MT-CO2, RPL35,
RPL12, S100A2, RPS15, RPL36, RPL7A, RPL3, FTL, RPL18A, RPS13, RPL19, RPL35A, MT-CYB, MT-ND3, RPL6, UBA52, RPL34, RPS19, RPLP1, H3-3B, RPS27, RPS2, RPS5, RPL39, RPL26, RPS3
